Organism: Saccharomyces cerevisiae S288C
Source: Saccharomyces Genome Database phenotype annotations

Genes whose perturbation gives this phenotype (3):
- ARO80 (Aro80p): unspecified, classical genetics, significant increase in coumaric acid tolerance compared to the reference strain PMID:33106428
- ESBP6 (Esbp6p): overexpression, classical genetics, robust growth with inhibiting amounts of coumaric acid relative to the reference strain PMID:33106428
- NRG1 (transcriptional regulator NRG1): unspecified, classical genetics, increase in coumaric acid tolerance compared to the reference strain, but has a long lag phase, and  PMID:33106428

Phenotype: resistance to chemicals: increased (coumaric acid)
Parent terms: is a resistance to chemicals: increased
